# Limited pointing

Organism: Homo sapiens
Source: Human Phenotype Ontology gene annotations

Absence or reduction in the use of pointing to request or direct another's attention.

Genes with this phenotype in their diseases (1):
- PPP2R5C (protein phosphatase 2 regulatory subunit B'gamma): Houge-Janssens syndrome 4 (OMIM:621185, 2/17)

Identifier: HP:5200057
Parent terms: is a Reduced production of gestures
